Ellis-Van Creveld syndrome
Homo sapiens, Rat Genome Database disease ontology annotations

A syndrome characterized by short limbs, short ribs, postaxial polydactyly, dysplastic nails and teeth, and in many patients congenital cardiac defects that has material basis in homozygous or compound heterozygous mutation in either the EVC or EVC2 gene on chromosome 4p16.2.

Identifier: DOID:12714
Synonyms: Chondroectodermal Dysplasia; chondroectodermal dysplasias; Ellis-Van Creveld dysplasia; EVC; mesoectodermal dysplasia; mesoectodermal dysplasias
Parent terms: is a autosomal recessive disease; is a ectodermal dysplasia; is a osteochondrodysplasia
Child terms with annotated genes: asphyxiating thoracic dystrophy 1 (8)
Evidence codes: EXP inferred from experiment; IAGP association of genotype and phenotype; ISS sequence or structural similarity

Genes annotated directly (4):
- EVC2 (EvC ciliary complex subunit 2): EXP from CTD; IAGP from ClinVar; IAGP from OMIM; 13 more | susceptibility, IAGP PMID:12571802
- EVC (EvC ciliary complex subunit 1): EXP from CTD; IAGP from ClinVar; IAGP from OMIM; 16 more
- WDR35 (WD repeat domain 35): IAGP from ClinVar PMID:25741868; IAGP PMID:25908617
- IFT54 (intraflagellar transport 54): IAGP from ClinVar PMID:25741868

Further genes annotated to more specific terms (7):
C2CD3, DYNC2H1, DYNC2LI1, IFT140, IFT172, NEK1, TTC21B
